# leukopenia

Organism: Homo sapiens
Source: DISEASES (Jensen lab), knowledge channel; confidence from 1 to 5

A leukocyte disorder that is characterized by a decrease in the number of white blood cells (leukocytes) found in the blood, which places individuals at increased risk of infection.

Genes annotated directly: confidence 5, MedlinePlus (9):
- G6PC3 (glucose-6-phosphatase catalytic subunit 3)
- HAX1 (HCLS1 associated protein X-1)
- WAS (WASP actin nucleation promoting factor)
- CSF3R (colony stimulating factor 3 receptor)
- JAGN1 (jagunal vesicle mediated transporter 1)
- ELANE (elastase, neutrophil expressed)
- GFI1 (growth factor independent 1 transcriptional repressor)
- TCIRG1 (T cell immune regulator 1, ATPase H+ transporting V0 subunit a3)
- VPS45 (vacuolar protein sorting 45 homolog)

Further genes annotated to more specific terms (3):
- USB1 (U6 snRNA biogenesis phosphodiesterase 1)
- MAGT1 (magnesium transporter 1)
- CLPB (ClpB family mitochondrial disaggregase)

Identifier: DOID:615
Synonyms: leucopenia; leukocytopenia; leukocytopenias; leukopenias
Parent terms: is a leukocyte disease
Child terms with annotated genes: agranulocytosis (11); lymphopenia (2)
